Disease: Saul-Wilson syndrome
Species: Rattus norvegicus
Database: Rat Genome Database disease ontology annotations
Description: A bone development disease characterized by early developmental delay primarily involving speech, distinct facial features, short stature, brachydactyly, clubfoot deformities, cataracts, and microcephaly that has material basis in heterozygous mutation in the COG4 gene on chromosome 16q22.1.
Identifier: DOID:0111673
Synonyms: MICROCEPHALIC OSTEODYSPLASTIC DYSPLASIA; microcephalic osteodysplastic dysplasia, Saul-Wilson type; SWILS
Parent terms: is a autosomal dominant disease; is a osteochondrodysplasia
Evidence codes: ISO sequence orthology

Genes annotated directly (1):
- Cog4 (component of oligomeric golgi complex 4): ISO from OMIM; ISO from ClinVar PMID:21185756
